Organism: Drosophila melanogaster
Source: FlyBase gene groups

Members (9):
CG11883 CG15743 CG7789 cN-IIIB Nt5a Nt5b Nt5c NT5E-2 veil

Gene group: Nucleotidases (NTASE)
Identifier: FBgg0001670
Parent terms: subgroup of Phosphatases (PHOSASE)
